Organism: Candida parapsilosis CDC317
Source: Gene Ontology annotations
Aspect: cellular component
Evidence codes: IEA electronic annotation

Genes annotated directly (2):
- SIT4: part of, IEA
- CPAR2_704240 (uncharacterized protein): part of, IEA

Further genes annotated to more specific terms (3):
- SDS22 (type 1 protein phosphatase-activating protein)
- RTS1 (protein phosphatase 2A regulatory subunit)
- GLC7

GO term: protein serine/threonine phosphatase complex
A complex, normally consisting of a catalytic and a regulatory subunit, which catalyzes the removal of a phosphate group from a serine or threonine residue of a protein.
Identifier: GO:0008287
Parent terms: is a phosphatase complex
Child terms with annotated genes: protein phosphatase type 2A complex (1); protein phosphatase type 1 complex (2); DPS complex (1)
